Organism: Homo sapiens
Source: Rat Genome Database disease ontology annotations
Evidence codes: IAGP association of genotype and phenotype

Genes annotated directly (1):
- MAN2C1 (mannosidase alpha class 2C member 1): IAGP from ClinVar; IAGP from OMIM; IAGP from ClinVar PMID:25741868

Disease: congenital disorder of deglycosylation 2
A carbohydrate metabolic disorder characterized by variable associated features such as dysmorphic facies, impaired intellectual development, and brain anomalies, including polymicrogyria, interhemispheric cysts, hypothalamic hamartoma, callosal anomalies, and hypoplasia of brainstem and cerebellar vermis that has material basis in homozygous or compound heterozygous mutation in the MAN2C1 gene on chromosome 15q24.
Identifier: DOID:0060990
Synonyms: CDDG2; MAN2C1-RELATED DISORDER
Parent terms: is a autosomal recessive disease; is a congenital disorder of deglycosylation; is a intellectual disability; is a Facies; is a brain disease
